microRNA set: cornified envelope assembly
Species: Homo sapiens
Database: miEAA, miRPathDB GO Biological process mature

microRNAs (2):
hsa-miR-27a-3p, hsa-miR-27b-3p
